Organism: Mus musculus
Source: miEAA, miRBase Seed family mature

microRNAs (1):
mmu-miR-6516-3p

microRNA set: CAUGUAU
